Transcription factor: CREB5 (cAMP responsive element binding protein 5)
Species: Homo sapiens
Database: ChEA3 tissue library, brain
Content: genes co-expressed with the factor in samples of this tissue

Co-expressed genes (300):
FOXG1, TCF4, NFIA, MPPED2, SYNE2, PHIP, SOX9, NFIB, BCL11A, TOB1, KIF15, RDH16, ZNF682, MIR9-1HG, LHX2, RANBP6, DPYSL2, H3-3B, RP1-76C18.1, EFCAB3, HEY1, TECRL, BNIP3L, POLA1, PARP15,
CCND2, MAPK1IP1L, TMEM131L, KAT6B, ARRDC3, SLC5A1, ZNF292, RP11-673C5.1, EIF4EP1, ALPK1, NR2E1, NXNL2, CHD9, ASTN2, CTD-2554C21.2, SLC22A25, RPL12P30, RPL7L1P11, TIGD1, LDHAL6CP, AGO3, WTAP, NBPF14, SRSF3, CASP2,
TPH2, CFAP69, DMRT3, NBPF10, POTEC, KLHL28, POGZ, ZNF286B, REXO1L1P, SLC35F1, ANKRD10, GCSAML, C3orf70, ARX, FAM171B, CSNK1A1, ZNF471, STMN1, ITGB8, ZNF135, GALR1, ZNF286A, AP002962.1, RP11-749H20.3, AKR1B15,
INHBB, LINC02898, ETNK1, GADL1, GLYATL1P2, CLK1, KMT2C, ALG10B, ASB4, RP11-153M7.3, HTN1, DELEC1, THUMPD1, BAZ2B, ORC4, PPP6R3, FAM111A, INSL6, CTCFL, JPH1, PTBP2, DYNAP, UGT2A1, OLA1P3, GLYATL1,
ZC3H11D, DCLRE1C, SLFN12L, RIMKLB, TMEM236, SRGAP2C, MAP1B, MCOLN3, TLK1, PLCE1, SRSF10, MTPAP, SRSF6, ARHGAP15, GLCCI1, PLK4, DDX5, RP11-484L7.2, APOL4, FOS, SMG1P4, ACSM2A, CRB1, PUM2, MARCKS,
SREK1, MMS22L, HBP1, TMEM182, HDAC9, PHLDA1, RGS2, RP11-460G11.2, ARL17B, CYSLTR2, RP4-635E18.9, EPPIN, HMGB1, GLIPR1L2, NKAIN3, PTPRZ1, REV3L, CATIP, AKAP13, THRAP3, ARID2, PTGR3, WEE1, LCOR, PPIP5K2,
RP11-453N18.1, TUBA1A, SRGAP2B, ANGPTL1, PER2, SETBP1, SAXO6, ZNF22, RNF139, IRF2BP2, ACSM2B, MASP1, BCL11B, AFTPH, UBA6, PTGFRN, HTRA4, ZSCAN30, EFCAB5, FEZF2, RP11-286N22.8, NHSL1, MAGI1, ANKLE1, ZNF662,
HSP90AA1, ATP10B, IGFL4, FRK, SOX6, STON2, C9orf72, CNOT9, SMAD9, CTB-50L17.14, RANBP17, CCNT1, DMRTA2, FAM110B, GRM6, OCLN, CYSLTR1, ZDHHC13, RP11-572P18.1, TFAP2C, HTN3, TCAF2, GPR137C, XRRA1, MDM4,
DNAJB7, IQCF3, SCART1, ZPBP2, DDX3Y, AL023806.1, DMTF1, ADH4, ZNF410, ZNF518B, CA5B, ZFPM2, LRRC3B, USHBP1, AC011753.6, SSBP2, EEF1A1P6, MYO3A, LIX1, FAM231D, SPATA6L, RP11-455G16.1, UHRF2, CKS2, CPN2,
RP11-381O7.3, ZNF532, TSC22D2, EPM2AIP1, EIF4E, GTSF1, TEX35, KCNE4, XAF1, EYS, RASEF, ANKRD36C, MCTP2, GABPB2, KANSL1, CCN5, NEUROG2, CLEC17A, PRDM14, KCNE1, SEPTIN7, HYAL4, POGLUT1, CDON, GOLGA2P11,
RP11-16E23.4, IYD, RP3-393P12.1, THOC2, NPAP1, GGNBP1, RP11-331F4.1, GOLGA6L9, RPAP2, ACVR2A, PAPOLA, OPHN1, B3GAT2, VEPH1, KIR3DX1, RP11-490K7.4, CLN5, GIPR, SLCO5A1, MIDEAS, RP11-203I2.2, PDE6A, FYB2, ESR2, C6orf62,
RP11-646I6.3, TMEM33, BCLAF1, SNCAIP, ASPM, SHPRH, CASP14, ZGRF1, HP1BP3, GSTM2, RAB17, RP11-526A4.1, NEUROD6, SUCLG2P4, CKB, ZNF225, TNFRSF9, ARID4A, ANKRD20A19P, SDCBP, TRAPPC3L, F2RL3, PATE4, JAKMIP2, INSR
